Organism: Mus musculus (genes given as human orthologs)
Source: Harmonizome dataset Allen Brain Atlas Adult Mouse Brain Tissue Gene Expression Profiles
Set type: tissue
Association: gene-tissue associations by differential expression of gene across tissues
Measurement: gene expression by in situ hybridization

High expression (361):
MAPKAPK3 OCRL FAM120C C8G S100A13 DNHD1 CCDC17 USP35 UGT2A2 MYO1E PAX5 FAM47A NT5C1A TTLL10 KIF16B ASGR2 KRT39 H2BW2 TMEM117 GKAP1 WDPCP DUSP22 CASP9 HMGCLL1 LARP4
RWDD2A LRRC43 FAAP24 STBD1 TTC16 MOCS2 MAB21L4 NBR1 DSCAM PSMB9 IBSP CCL28 BTNL9 NPHS1 TTC21A STYXL2 ITGA8 IL18RAP ZFP64 CDR2L ZNF182 CLDN7 HSF5 ZNF688 WASHC4
CBFB ARAP3 DISP1 PPEF1 BBS9 DKK1 CRYGD IFT43 TCP11X2 SDHAF3 DHX36 RTKN2 TRPV6 SCRT2 FABP4 FAM3B NFRKB SDAD1 C6orf163 EVA1C CNGA2 ZNF655 SAXO4 C10orf53 GSTO2
SCO1 CFAP157 SLC2A2 SLX4IP SMAD9 DGCR2 TMEM121 ARHGEF15 MAGEB5 ZNF106 SNX30 GABRG2 ZNF773 WNT6 SPX ABTB1 POGLUT1 DOP1B SLC29A2 SPATA33 SERPINE2 GAPT TRIM66 AP1S2 RAB33B
CUBN PCM1 JAK1 PLCE1 MGRN1 PIN1 SH2D6 HECA RBM6 CHCHD1 MSANTD1 EYA3 TMEM212 HTR2C FAM167A RCE1 PIK3C2A RRP15 ONECUT1 ASPSCR1 MYBPH CD83 NR0B2 SYNE4 RGS17
HPSE EBF3 TMEM39A PIRT GLRA2 CFAP100 KIZ PIP5KL1 PCED1B UBR7 TTC1 ABCC4 PNLIP SHROOM2 CNTLN USP34 PLAAT1 GTPBP4 RPS23 HFM1 RP9 CHUK STK25 SPATA18 PPIL6
TM2D3 ATP13A2 GALM TRIM7 NUP35 VWA5B2 SH3GLB2 MRPS7 OPRL1 CCL1 CCDC180 CABCOCO1 CECR2 DNAI1 CYTH3 CA9 RPS14 TSEN15 C21orf91 RPS8 MIER1 WDR35 PCSK6 PHLPP2 STK24
MEIOC AFF4 CHAT MIOX LIPT1 SIRAL2 FAM149A CASQ1 SLC6A4 NANOS3 DNAH12 PANX1 JAG2 NFKB1 DRC11 MAPK8IP3 PCDHGC4 TRIM6-TRIM34 GTF2E1 STON2 CATSPERG DTL GRM8 RPAIN VPS51
BATF TAF15 SLC18A2 GLB1 MPEG1 ACP7 DPEP3 KCNB2 PAQR6 RESP18 RRAGA PTRHD1 PM20D1 LLGL1 CFAP44 C12orf43 ANKS3 LMF1 SHKBP1 PRMT2 RPS4Y1 FBXO25 EPG5 TEKT1 CDC7
INVS IL12A GHDC AIDA GABPB1 OR51F2 PGM1 TMEM135 YWHAE LDLRAD3 RAB9B CCDC51 CDKL1 EXD1 CLEC12B GRIN1 BNC2 FLOT2 PAK4 EN1 SMG7 STRAP ITPR3 EPHB3 ATP8A1
ZNF275 ADPRM SLC26A3 PRAM1 C7 PKIA OPHN1 SRL SETD1A CYSRT1 PCDHAC1 RPS18 SMIM7 SMARCA2 TCEANC2 NEK7 RAB2A OGFOD1 MCAM TMED10 RIMKLB LRRC36 UQCR10 LOC728392 E4F1
PHF1 RPL15 MAP3K2 SEMA4D RPS15A PREX2 B3GNT5 MIX23 AK7 ATE1 SOD1 UBQLN2 MID1 PRDM11 TXNRD1 TM4SF1 TRERF1 ASL HOXA6 PRDM16 GAP43 ALDOB LRRC46 GMPR2 MAST2
SLC8A3 OSGIN2 RDM1 FAM78B NBEAL2 MORC3 CFDP1 LPCAT1 VAMP4 ISL2 UAP1L1 NGFR SAMD4A EVX1 USP39 REN CD79B ITPKB TPH2 C20orf96 OSGEP RHCG DRC1 MRPL24 ZNF142
THEM4 MAEA RNF212 SHMT2 HPRT1 HNRNPR PIEZO2 ACRV1 GATC MARS1 RBPJ CIDEC PACC1 SRSF9 NAE1 ANGPTL4 PRR9 TSR2 LHX1 CERS1 RRAS SHISA5 DZIP3 SLC35E4 PLCXD3
TSPAN6 CPEB2 MCF2 ENKUR RPS26 MKRN3 RPA2 PCDHB16 RMDN1 SQLE KLHL6

Low expression (305):
CYP3A5, C5AR1, FGD2, MPG, TOP3B, MATN1, PTBP3, CINP, NPBWR1, FBP2, TMEM196, C1orf54, MATN2, RCN3, TIPE1, ADI1, HABP2, PARP14, HARS2, RILPL2, FANCE, ICAM2, NOL3, CTSK, DLGAP3,
CARM1, C1QTNF7, WDR54, VPS16, ZDHHC6, FYCO1, FOXR1, DAZ2, THPO, GPR119, IFRD2, BCL7C, MMP19, ICE2, FXYD5, CCHCR1, NT5DC2, UGT1A3, CCNB1, HS1BP3, LCOR, SSTR5, ATP10B, SEC16B, IL5,
EEFSEC, PAN3, BAIAP2L1, DEFB116, NDC80, NCKAP5, TMEM181, ZDHHC4, CST9L, GDF9, SH2D4B, SERPINA10, ZNF148, ZNF507, ABCF1, NFYB, THBS2, AMACR, HOGA1, OR51B6, INMT, EMCN, RUNDC1, DPPA4, MCEE,
PPFIA2, ZMAT5, LPAR3, VRK2, MTR, FBXO8, MBTPS2, TEX55, FAM76B, SEC63, C11orf24, FEZF1, ABHD17C, CD96, CDK19, RIN2, SETDB2, F9, CD226, NASP, KERA, FRZB, GRAP2, VPS13C, FGL1,
RSPO3, MPDU1, DUOXA1, DNAJB11, LDOC1, PRSS23, APPBP2, GET4, RNASEH2B, ZNF296, CTNND1, TOMM6, FAM13C, EIF2AK1, ZFYVE1, UGGT2, ATP6V0A4, ADAM21, ARL15, COQ10B, GPX6, JMJD8, PPP1R9B, NECAP2, RAB7B,
BHLHA15, HGFAC, CCS, RNF167, HYAL3, PRDM9, ATP11B, RASGRP4, CETN1, C1QTNF2, IL1A, TRIR, PLEC, CHST4, MORC1, ZBED3, TRIB3, NMT2, FAM171A2, FAM174C, THOP1, HTR3A, UCP2, IL17RE, OPRD1,
BCL2L12, COA8, ACTN4, FBXO6, EIF4EBP2, GIMAP6, TCL1A, ATP5PD, CSRNP2, MARVELD2, WDR36, TMEM9B, DTNBP1, PWP1, FIRRM, A3GALT2, FGF8, RTN4RL1, CHCHD6, DLAT, ANGPT2, VPS4A, IL6R, INPP5B, SLC30A8,
PRKD3, EXO5, MROH6, CIMAP1A, CCR5, EMG1, CCRL2, STEAP1, PLEK, SULT1C2, AZIN1, SIRT5, ANKIB1, GSX2, LPAR4, ARHGAP1, C3orf38, UBIAD1, YAE1, IL18BP, EMILIN1, NABP2, MELTF, DPEP1, LDLRAP1,
RNF144B, EIF4G1, TWF2, MBNL2, RBP4, CLVS2, SERP1, LECT2, NRAS, F10, UBTD2, SLC16A8, CRIPTO, PHF21B, SH3BP1, CORO1A, NUP155, ANXA13, PDZRN3, FARS2, FBP1, KMT5C, COL5A2, STC1, DDN,
SPNS3, VPS37C, DOK3, C2CD4C, FGG, RAMP3, MBL2, MOGAT2, PEAR1, PRX, DLG3, HAUS1, TPP1, CHRNA3, ZFP42, ITM2B, ZCCHC24, MFAP2, ANKRD2, DEGS2, LMO7, C9orf50, AUP1, CHRNG, BCL2L11,
EIF1AD, YAP1, NDST2, NPAS4, VAV1, UGT2A3, FSCN3, SRR, GBP7, SKP1, JAK2, SMIM8, SMYD4, RETN, PLA2G15, GCM2, HSD3B7, MAGT1, DCTPP1, CLIP4, OMA1, GNMT, PCIF1, CISD3, MYADM,
EAF2, TOR1B, TLR7, MRC2, XKR8, GOLPH3L, SUCLG2, OLFM1, ASB6, HFE, NUDT7, RNF223, SCN11A, ZNF770, L3MBTL3, TSSK3, PROC, RAB17, BRICD5, TMEM88, LUZP2, FEZF2, SSH1, TNNI2, IKZF3,
OSBPL6, GRHPR, NEURL4, TM4SF4, RYBP

Gene list: periventricular stratum of the PBC
